Organism: Homo sapiens
Source: Harmonizome dataset CCLE Cell Line Gene Expression Profiles
Set type: cell line
Association: gene-cell line associations by differential expression of gene across cell lines
Measurement: gene expression by microarray

High expression (650):
TRAV22, LOC100505878, TMEM225, TFDP2, HNRNPA3P1, ATXN1L, PTP4A2, LOC100130503, RAD54L, ZNF445, CHI3L2, TRBV10-2, LOC100287015, GRK3, TTK, LOC100506047, CEP85L, DGKE, ARID1A, STK11IP, RBBP4, ZNF551, ZBTB21, SRSF4, HAUS5,
H4C2, DDX17, DCAF1, DAOA-AS1, NDST3, LINC01550, CD1E, CD3G, LRIT1, ZNF264, SMIM21, CDKN2B-AS1, DIDO1, NFATC3, CBX5, LOC100130872, LINC02912, CD300LG, ERVFRD-1, ARMC12, BAP1, FADS1, KHDRBS1, GOLGA2P5, DENND2D,
HP1BP3, ELOVL4, H4C1, ANKRD46, ZNF549, H3C11, C21orf58, OR10A4, RBL2, LINC00112, GNRH1, XRCC2, MSL2, USP44, SREK1IP1, CCR9, SEPTIN4, CRISP1, NREP, ABCB10, CTDSPL2, CDC25A, OXSR1, HCG27, ZNF805,
PGGHG, ZNF493, CD47, PRPF38A, LIG1, TTC16, SRRM1, CD1B, TOX, LDHAL6B, PDILT, TRAV17, LINC02693, HSPB9, ITM2A, WDR48, CASC15, TRAF3IP2-AS1, YBX2, LINC00528, INSIG1, H4C13, CD6, TRBV7-3, SNRNP48,
TCF7, H4C4, JAKMIP1, DNHD1, MGA, ZNF519, CD40LG, C20orf203, PUM2, CXorf65, MAGEB4, MROH8, NKTR, TSGA10IP, CLSPN, C17orf67, SYNCRIP, LOC145845, C3orf49, GPBP1L1, H4C5, HCFC1, WFIKKN2, CCR8, LIN28B,
LOC100506379, GPR174, ZNF586, TNRC6C, PDP2, TUT4, TRBC2, MDC1, TRAV12-3, QRICH1, RIC8B, S100PBP, CFHR5, LCK, CSNK1A1P1, EWSR1, NTN5, C6orf62, PRP4K, AGTR2, LINC00612, GIMAP2, AHSA2P, ERAP2, TMIGD2,
GIMAP1, LOC100507600, RBM15, CNOT6L, BRCA2, FSCN2, GIMAP7, H3C8, RCBTB2, INTS6-AS1, RBMX2, TAS2R4, SPMIP3, TRIM65, KMT2A, ZFP14, CIAO3, GDF10, RFWD3, TARDBP, PBRM1, ZNF776, RNF168, CDK5RAP3, PTCRA,
LOC100271832, ZNF439, LINC02877, R3HDML, NANP, TMEM132D, PLCG1, USP7, H3C3, DCP2, WDTC1, SSRP1, H2BC13, NPAP1, MACROH2A1, ZNF611, TNRC6B, CEP85, NSD2, LINC00466, FANCF, OR2C1, ELOVL5, DNAJC27, CD1A,
FADS2, SCAI, CRNDE, AMY2B, LOC100505501, LOC643355, ARMH1, ZC3HAV1L, LOC283856, PRAMEF12, POU3F2, C19orf47, SRSF10, IFNA21, SPEN-AS1, ZNF256, CASR, ZNF137P, GIMAP6, NEDD1, LRIG2, THOC2, DENND6A, ZNF200, PPIH,
KNTC1, STAU2, MFAP4, SRPK1, GATAD2B, CD3D, ZNF382, HDAC1, SFPQ, HNRNPCL1, CASP2, BICDL1, GPATCH8, STPG2, DLEU2, GSC, RFX4, MYO18B, PSD2, PIK3R5, FAM186A, CLUHP3, ADNP2, FAF1, HNRNPA0,
PNLDC1, HACE1, C9, ZNF678, SP1, NOP53, SMIM24, NEURL4, DUSP18, USP29, NR2C2, PAPOLG, LOC100507201, ADA, SLC35G3, ZNF749, ASB11, ZFP1, SRPK2, CKAP5, GCM1, SH2D1A, FYB1, RAG1, POLQ,
TRRAP, DRD3, LMO2, HEPACAM, ADARB2-AS1, H3C7, KLHL11, CROCCP2, ZNF814, H3C1, CD5, FBXO25, PMCHL2, CDK6, BCL11B, LOC100506302, CD3E, NPHP4, ENTPD4, RNF44, OGN, PDE7A, TSPAN7, IZUMO1, HNRNPH1,
LAT, SRBD1, STX16, MAP3K7, ZSCAN25, SEPTIN6, SHQ1, ZNF548, ARPP21, ERVV-1, SNRNP70, LOC286177, SNRPC, YPEL4, FBXO43, LINC00051, ACER1, SRGAP3-AS2, POLE, SLIT1, LOC653739, LUC7L3, STK26, NCAPD3, SREK1,
TMEM252, ADGRE3, ALDH1A2, FGF17, TAF8, TRAJ41, SUGP2, HNRNPA3, LOC100130428, ZNF671, ADAD1, ACAP1, FLJ32955, CXCR4, CRB1, ORC1, EHMT2, TRAV21, NCOR1, CD1C, EPCIP-AS1, CBFB, FOXJ3, STRN, RAD54L2,
NR2C1, RBM33, RBMX, H2BC3, LOC283693, KIF2C, CIT, ITK, LOC143188, EPM2AIP1, OR6A2, ATP6V0A2, CEP104, SLC16A10, LOC100289230, GPR17, OR51M1, LOC100507277, FKBP5, IL2RG, GRM6, BUB1B, NTRK3, KRT2, CYFIP2,
CHTOP, MYSM1, CGGBP1, TOP2A, SCMH1, SFSWAP, SOAT2, BCL7A, GINS1, ZNF224, KCTD1, LOC339166, TIGD4, AFG3L1P, PTPRU, RRN3P2, ZNF345, CSNK1G2, HORMAD2, RB1, NEIL3, ICOS, KCTD19, SEBOX, NUP210,
TRDC, BPIFA1, LOC100507506, TRAT1, PITPNM2, HHATL, DCK, GUCA1B, SEC31B, OR14J1, ZNF529, GTF3A, POLG, UMODL1, CCDC66, LEAP2, SPATA31H1, LINC00593, CREB3L3, HMG20A, DPP8, KRT37, CTSW, DCUN1D5, ZNF292,
SCD, LDLRAD4, EBLN2, H4C6, TMEM31, LINC00347, TRAV25, CORO1A, RNPC3, TCFL5, LOC100505920, CCDC34, CNOT6, CD8B, TAS2R5, GIMAP4, ZNF701, GRIN3A, WDCP, LOC100507520, C2orf68, B3GNT2, ZKSCAN4, STAT5B, BCL11A,
KIF22, ZNF836, BRD7P3, GSK3B, NINL, GDF9, RTP1, SCAF8, ZNRF1, MSH2, TRAV24, SIRPG, ZNF512, TCP10L, ATAD5, ASIC1, POLD1, ZAP70, CDCA7L, TMPO, PHF6, SLC17A8, SMARCC1, ZNF182, ZSCAN32,
SLFN11, IDH2, VWA3B, LZTFL1, E2F2, AUNIP, SETD1B, SLC4A5, SLA, NGLY1, CD7, SPN, NRF1, POLR2J4, KRTAP9-4, BHLHE23, ITIH4, NUCB2, ANKRD17, RFX7, VAPA, MCM3, MAGEE2, UBASH3A, ACSL6,
LOC442028, THEMIS, CCDC120, RSBN1, OPA3, RASA2, PAN2, ESPL1, DFFB, TRAV8-6, WDR36, FAM76A, ZC3H12B, DNAH6, CD96, ITGAE, SMYD4, NFATC2IP, G6PC2, ATF2, TRDV3, ATAD2B, SNRPA, HADH, PRPF8,
LOC100505515, MROH2B, ZNF681, HNRNPR, KCNAB2, H4C3, SHPRH, EPHB6, MED12L, NME9, ZBTB44, CTCF, FANCD2, COX7C, SAG, TEX19, ABCD3, LETM1, LOC100128288, ST13, RHOH, H2AC4, LINC01553, AIF1, SVOPL,
HMBOX1, EP400, CCNL2, CASP8AP2, TAF1, P2RY10, GNMT, LOC285847, TAF4, GIGYF1, YTHDC1, CD2, SLA2, H3C2, TRA2B, DHX15, SMARCA4, GNB1L, RCC2, NSUN5P1, WWOX, ATP8A2, MAGOH, LEF1, SRSF1,
LOC100506858, TCERG1, GAL3ST2, PCNP, MYH3, EYA3, PRPF38B, KCNA6, GZMB, OR2H1, GNA15, NUP58, KCNE2, TYMS, CEP41, PIAS1, PNISR, WT1, ZNF875, ARHGAP19, B4GALT6, BUD13, TESPA1, C1QTNF3, PTBP2,
BOLL, DAZL, SSBP3, CDT1, PIKFYVE, CSTF3, SETD2, LOC93622, LOC100506844, ZC3H4, FYTTD1, CABIN1, ANGPTL7, GABRR2, RTL10, BTN3A2, SNRK, PSMA8, SON, XPO7, SPRR2C, KLC4, SELL, ZZEF1, ZNF507,
FRMD1, GLOD4, IL2, RBM12B, NUP133, NKD2, TIPRL, PGM2L1, KIF15, PA2G4, RCCD1, TPH2, DDX23, PYHIN1, MIR646HG, MED13L, FAM215A, IKZF2, RNGTT, ATP23, TTTY12, PRDM14, CCL8, U2SURP, KHDC1

Low expression (240):
ZNF593, PEA15, PLOD3, CLCC1, NAGLU, C11orf24, CCPG1, WDSUB1, SLC35B2, TSPAN17, GALNT1, UGDH, COQ2, TBK1, PPIB, SLC25A13, XBP1, SNX14, NT5DC2, ANXA2, YIF1A, ASL, COPS7A, NUDT19, G6PC3,
FAM219B, JKAMP, TRIM44, NFKB1, PLBD2, PSMB5, STAM2, CAST, MCRIP2, ACSL1, CD63, GLRX2, USP46, EVI5, IRGM, FERRY3, CSNK1E, SNX19, ANKRD9, GATAD1, EIF4EBP1, LRRC75B, GPD2, SPOPL, NUDT16,
SETD9, PHTF1, ECI1, ALDH3A2, RETSAT, TM9SF1, PHYH, PDIA3, MFSD1, GNA11, LOC400099, SPTSSA, SMIM15, CSTB, DPY19L1, SPATA20, COMMD9, WSB2, FCHO2, MEAK7, GRINA, ZNF621, CDC42BPB, RNF13, TRIO,
SH3GL1, SELENOS, SGMS1, VPS37C, SLC39A1, KLHL2, TST, SLC30A1, ATP6V0E1, ZBTB38, PIGQ, ALG2, CREBL2, CTBP2, HOATZ, DENND5A, CTPS2, DHRS7, GAS2L3, VPS9D1, ATP4A, GGCX, LITAF, TSPO, MAPK12,
NAGA, GYG1, MPST, CAMSAP2, SLC25A43, DPCD, PCBD1, UEVLD, FREY1, SLC2A6, CYB5R1, ETFRF1, IFNGR2, GFUS, EHD4, CMTM4, SLC35B1, FUCA2, TMEM218, ATG9A, ZMYM5, P3H4, ECPAS, TMEM192, NPTXR,
HEATR5A, ALDH1B1, EMG1, SLC31A1, PDHX, IKZF4, S100A13, LOC100506125, LGALS2, MAFF, SCARB2, MAG, ATP6V0D1, DUSP11, TEX261, RETREG2, NAGPA, KANK2, CPNE3, CTNNA1, EXOC1, BCL7C, NSMF, LINC00485, ARL8A,
SERTAD1, SEC61A1, RIPK2, MICALL1, ACBD5, SCFD1, TLCD1, PLXNB2, ROGDI, EMC2, BCL2L2, CHCHD5, BLVRA, HAND2, HDLBP, CTSB, ZNF205, TULP3, NECAP1, NAGK, NR2F6, ZDHHC16, KLF6, TIMM23, COA3,
MRPL40, MINDY3, KIF1B, COMMD5, LAPTM4A, ACTN1, LGALS3, STRAP, MGST3, TMEM62, ACVR1, HEBP2, ZDHHC21, PWWP2B, RHOQ, LOC100506083, SYAP1, SLC52A2, PEX11A, CITED2, EPS8, MT3, DTD1, UAP1, RAB18,
ZSCAN9, GOLT1B, DOLK, CCDC50, CYP51A1, CAPS2, LYPD6B, USP28, IFT43, GPT2, LAMC1, BRI3, MYH6, IFTAP, F11, ERMP1, KLHL5, RGMB, KLHL36, DHX32, ATP6AP1, SLC35F2, SIL1, SPPL2A, LRIG3,
RXRA, TMEM184B, TLCD3A, LMNA, ERGIC2, RALB, ABHD17C, PON2, SRXN1, ENTPD7, GADD45A, ZC2HC1A, CD151, CRELD2, HOXA-AS3

Gene list: P12ICHIKAWA
Human T cell leukemia; established from the peripheral blood of a 7-year-old boy with acute lymphoblastic leukemia (ALL). (BRENDA Tissue and Enzyme Source Ontology, BTO_0002839)
